Organism: Homo sapiens
Source: ChEA3 tissue library, muscle
Content: genes co-expressed with the factor in samples of this tissue

Co-expressed genes (300):
ZNF865, ZNF358, ATP5F1D, ZNF787, MAP2K2, ZNF524, SLC2A4RG, SPSB3, FBRSL1, MAP2K7, PWWP2B, CPTP, MYPOP, AURKAIP1, IRF2BP1, HSF1, USF2, ZNF784, SHARPIN, TMUB1, CTDNEP1, MOB2, GTPBP6, CCDC106, TLE5,
MAP3K10, CUEDC1, CLPP, AKT1S1, MAF1, UBALD2, FIZ1, DOHH, SPATA2, MRPL12, ALKBH7, CHMP6, SDR39U1, FASTK, EMC6, CDK11B, TSR3, MRPL38, DNAJC4, TBC1D17, SSU72, GSK3A, MED25, FRS3, TBX1,
HEXD, DECR2, EEFSEC, STK11, REPIN1, DVL1, UBALD1, MIB2, BORCS6, FAM89B, TOLLIP, ATG4D, TESK1, UBXN1, SH2B2, PGP, FBXL15, PRICKLE3, PTGES2, THAP7, MACROD1, NPEPL1, ORAI1, DEXI, GDF1,
C6orf136, ZNF672, SLC33A2, COX6A2, TUSC2, MRPS24, CARM1, GRK2, FXYD1, PMVK, CUEDC2, FBXW5, UBL7, ECI1, TAF6L, CITED4, LSM10, ENDOG, RSAD1, PPP1R16A, QDPR, MPND, VPS37C, CHCHD10, ZC3H3,
MAP1LC3A, NR1H2, SOX18, VPS4A, RAB40C, DUS1L, EPN1, MRPL41, MCRIP2, FAM50B, MRPL34, D2HGDH, SIRT3, SMDT1, TMEM205, DHPS, TMEM203, SELENOO, POLRMT, BCL7B, NUDT8, SCN1B, GADD45GIP1, SAC3D1, SLC35A4,
FUZ, PLCD3, MESP1, GAMT, NHERF2, CDC34, PAM16, CNPPD1, MDH2, PEX14, PCIF1, PPP1R1A, RNPEPL1, REXO4, UCK1, C16orf86, CERS1, ULK1, ZNF853, ARAF, NSUN5, NLRX1, VEGFB, TMEM201, HSPB6,
PSMF1, FO538757.1, TIMM29, NDUFS8, POLL, ZER1, CLTB, DYNLL2, ARL2, CACNG6, JSRP1, ZNF511, THEM6, CCDC22, PRSS56, COX5A, EVI5L, DENND4B, POLR2J, BAG1, TMEM150A, TLE2, CISD3, GET4, SURF1,
MCAT, SP2, DCXR, TCF15, AKIRIN2, FOXO4, HDAC11, MLST8, ARX, EIF3G, NOL3, LBX1, SGTA, TXN2, MRPL4, RILP, MRPL2, RNF208, TMEM143, KEAP1, RP11-599B13.6, REX1BD, BCKDK, STARD10, MRPS34,
CHMP4B, ASB10, COMTD1, TIMM44, HRAS, UBE2R2, PNPLA2, METTL26, ACADS, PDE4A, CNKSR1, WASH3P, RXRB, TMEM52, IDH3G, NT5M, CEBPB, METTL25B, DBNDD2, UCKL1, MIIP, RNF10, KBTBD13, DMTN, TMEM11,
VAMP2, TACO1, PROB1, DGAT1, SLC25A28, ZBTB7A, ABHD14A, TAFAZZIN, DBNDD1, ANTKMT, DTNBP1, ANKRD9, FHOD1, HSPBP1, PITX3, CCDC97, DEDD, CRAT, INTS11, PLPP7, HOXC9, CIMAP1D, NAPA, DNPH1, WASHC1,
GSTM4, GNA11, DYRK1B, CBX7, PTP4A3, LRRC14B, COX8A, DGCR6L, IFRD2, RPP25L, RNF220, UBQLN4, LRRC20, ZNF777, CTF1, SIVA1, SLC25A11, FBXW4, SLC6A8, NCBP2AS2, SLC66A2, ECH1, NDUFV1, IMPA2, STK25,
PREB, THAP4, HMBS, SDHAF1, BABAM1, ZFTRAF1, CLUH, RABL6, PPM1J, RTN2, KCTD2, NDUFB10, RAMP1, ZNRF1, PNMT, UBAC1, DNAJB2, SNRNP25, NKAIN1, PDAP1, NTF4, ZFAND3, ISOC2, STUB1, CCDC92

Transcription factor: ZNF579 (zinc finger protein 579)
